Organism: Homo sapiens
Source: GenCC gene-disease validity submissions

Genes (1):
- PTDSS1 (phosphatidylserine synthase 1): limited (autosomal dominant, Ambry Genetics); strong (autosomal dominant, Labcorp Genetics (formerly Invitae)) PMID:24241535 PMID:26117586; supportive (autosomal dominant, Orphanet) PMID:24241535; definitive (autosomal dominant, G2P) PMID:24241535; 1 more

Disease: Lenz-Majewski hyperostotic dwarfism
Identifier: MONDO:0007892
